# ZNF546 (zinc finger protein 546)

Organism: Homo sapiens
Source: ChEA3, ARCHS4 co-expression library
Content: the 300 genes whose expression follows the factor's most closely across public RNA-seq samples

Co-expressed genes (300):
PCDHB1, TRIM72, CA5A, ZBTB8B, ZNF793, PGBD4, HNRNPA1P54, ZNF320, ZNF26, FAM221A, NPFFR1, RPS6KA5, ZNF891, ZNF506, PDE11A, FAM228B, SUZ12P1, ZBTB8A, ZNF70, KIR3DX1, CCDC122, TFAP4, TLCD2, TRIM41, SLC35E3,
TCF23, ZNF713, CACNA1A, ALG14, ZNF774, CNR2, TSLIG3C, AP4S1, ZNF556, PCDHA4, MCF2L2, MYO3B, HCAR1, RBM22P2, MPV17L, HERC2P8, TMEM266, HERC2P5, WTIP, MOGAT3, ADAMTSL3, GTF2IRD2, KCTD19, SEPTIN14, ZNF382,
SHOX, ZNF554, TRIM73, GEMIN6, SLC9A4, OLA1P3, BCAS4, NIFKP4, PDZD7, ZNF66, ACBD7, MGAT4C, ZNF665, GANAB, ZNF445, MORN3, DMAC2L, ZNF527, ZDHHC20P2, PKD1L2, RILPL1, CCDC30, C5AR2, GPR35, BTBD7P1,
CATSPERG, AFMID, FTH1P26, ZSWIM1, PPP5D1P, CCNB3P1, CDKL1, FAM227A, INTU, OR7D2, TCEANC2, ASB3, MTHFD2P1, ASPA, GDPGP1, RPAP2, GALR1, OPHN1, SLC25A16, ICA1L, NMNAT1, PPIL6, ZNF383, ZNF688, CFAP69,
ISY1-RAB43, APH1A, MARVELD3, ERCC4, GPLD1, SZRD1, ADGRD2, U2AF2, SPATA17, HTN1, TMEM212, CNKSR3, WDR1, LRRC57, LRRC74B, FOXL2NB, ATXN7L3, ZNF37BP, ZNF674, ORC4, PCDHGA6, ZNF431, ZNF8, SPATA6L, SPIRE2,
ZNF562, ZBTB25, RAB1B, WDPCP, UPF1, FRK, ZC3H8, PPARA, ZNF716, RNFT2, TTC7B, INTS6, NUGGC, SHISA9, FBXO48, SEC61A1, ZNF850, SCLY, CCDC125, KIF6, ZNF333, PSPN, ZNF785, MTO1, RHD,
EFCAB12, LRRC37A, ZKSCAN3, ATP1A4, PXMP4, MIPOL1, MRPS17P1, P2RX5-TAX1BP3, ANKS4B, NXNL2, ZDHHC15, LRRC59, HYKK, MTATP6P11, CYSLTR1, LHFPL5, ACOT11, XPNPEP3, TSPAN10, NUCB1, EIF4G1, AGO3, PPIAL4G, METTL21A, ZNF519,
EIF4H, TPH2, ZNF471, USP8, NMTRS-TGA3-1, IGHD1-1, IGHD1-14, IGHD1-20, IGHD1-26, IGHD1-7, IGHD1OR15-1A, IGHD1OR15-1B, IGHD2-21, IGHD4-11, IGHD4-17, IGHD4-23, IGHD4-4, IGHD4OR15-4A, IGHD4OR15-4B, IGHD5-12, IGHD5-18, IGHD5-24, IGHD5-5, IGHD5OR15-5A, IGHD5OR15-5B,
IGHD6-13, IGHD6-19, IGHD6-25, IGHD6-6, IGHD7-27, IGHVIII-22-2, TRBD1, TRDD1, TRDD2, TRDD3, SCAND2P, TRIM60P10Y, NDUFV3, ELOCP4, TOGARAM2, HMGN1P14, SDF4, F2RL3, NACC1, IGHD3OR15-3A, IGHD3OR15-3B, PDE4C, GABPB2, IZUMO2, TSPY21P,
ODF2L, KRTAP5-14P, MARVELD2, ELOCP13, HDGF, XKR9, TMEM192, RAB35, RPLP0P2, SH2D3A, SLC26A8, YWHAEP2, ARF3, ZNF829, MTND3P3, XKR4, ABCC9, SFI1, TCAF2, TRAF7, TSPY16P, INO80C, MINK1, DISP2, MYLK3,
PCNX2, LINC02210, SPINK9, P4HB, CCDC90B, IGHD2OR15-2A, IGHD2OR15-2B, NFE2L1, RDH13, KIAA1328, CLN5, IDO2, ELOCP9, FLII, PLA2G4C, KCNG4, HELB, ZBTB3, RPL17P35, ABCA9, AMD1P4, PRKCSH, SLC25A45, CEP43, CDY8P,
BCL9P1, MAS1, USP5, AP1M1, TMEM105, PDCD6IPP2, CFAP92, PPBPP1, POTEC, BCDIN3D, TMC2, OPA3, PRRC2A, ZNF843, AKT1, STPG1, MOGS, OPRD1, U2AF1L4, ZDHHC5, MTND3P20, PCDHA9, CYP27C1, KCNV1, SCUBE1
